Organism: Homo sapiens
Source: DISEASES (Jensen lab), knowledge channel; confidence from 1 to 5

Genes annotated directly (3):
- ABAT (4-aminobutyrate aminotransferase): confidence 5, MedlinePlus
- TSHZ1 (teashirt zinc finger homeobox 1): confidence 5, MedlinePlus
- TCF4 (transcription factor 4): confidence 5, MedlinePlus

Term: chromosome 18q deletion syndrome
A chromosomal deletion syndrome that has material basis in a terminal deficiency or macrodeletion that is characterized by mental retardation and congenital malformations.
Identifier: DOID:0060407
Synonyms: 18q syndrome; chromosome 18, monosomy 18Q; chromosome 18q syndrome; deletion 18q; DELETION OF LONG ARM OF CHROMOSOME 18; monosomy 18q
Parent terms: is a autosomal dominant disease; is a chromosomal deletion syndrome
